tenascin complex
Homo sapiens, Gene Ontology annotations

A homotrimeric or homohexameric extracellular matrix complex involved in cell adhesion and cell migration. In mammals, four complexes exist: Tenascin-C, Tenascin-N (also known as Tenascin-W), Tenascin-X and Tenascin-R.

Identifier: GO:0090733
Parent terms: is a protein complex involved in cell-matrix adhesion; is a extracellular protein-containing complex; part of non-collagenous component of interstitial matrix
Aspect: cellular component
Evidence codes: IEA electronic annotation; IPI physical interaction; TAS traceable author statement

Genes annotated directly (4):
- TNC (tenascin C): part of, TAS PMID:10842355; IEA
- TNN (tenascin N): part of, IPI PMID:17909022; IEA
- TNR (tenascin R): part of, TAS PMID:10842355; IEA
- TNXB (tenascin XB): part of, TAS PMID:10842355; IEA
